Disease: lupus nephritis
Species: Caenorhabditis elegans
Database: Alliance of Genome Resources disease annotations
Description: A glomerulonephritis that is characterized by inflammation of the kidneys resulting from systemic lupus erythematosus.
Identifier: DOID:0080162
Synonyms: Lupus Glomerulonephritides; Lupus Glomerulonephritis; Lupus Nephritides; SLE nephritis; Systemic Lupus Erythematosus with Nephritis
Parent terms: is a nephritis; is a glomerulonephritis; is a systemic lupus erythematosus
Evidence codes: IEA electronic annotation

Associated genes (6):
- mlt-7 (Peroxidase mlt-7 light chain): implicated via orthology, IEA based on MPO (Hsa)
- otub-1 (Ubiquitin thioesterase otubain-like): marker via orthology, IEA based on OTUB1 (Hsa)
- rme-2 (EGF-like domain-containing protein): marker via orthology, IEA based on EGF (Hsa)
- skpo-1 (Peroxidase skpo-1): implicated via orthology, IEA based on MPO (Hsa)
- skpo-2 (peroxidase): implicated via orthology, IEA based on MPO (Hsa)
- snr-6 (putative small nuclear ribonucleoprotein E): implicated via orthology, IEA based on SNRPE (Hsa), Snrpe (Rno)
